# End-stage coagulation

Organism: Homo sapiens
Source: Harmonizome dataset GWAS Catalog SNP-Phenotype Associations
Set type: phenotype
Association: gene-phenotype associations by manual GWAS curation
Measurement: genetic association by data aggregation from genome-wide association and other genetic association studies

Genes (12):
F13A1, ABO, MCF2L, F7, ASPM, CFHR5, ZBTB41, F10, CFHR4, ORM1, CFH, LINC02145

Link: https://www.ebi.ac.uk/gwas/search?query=End-stage coagulation
